# hydrolase activity

Organism: Escherichia coli K-12
Source: Gene Ontology annotations
Aspect: molecular function
Further genes annotated only to more specific terms: 568
Evidence codes: IBA biological aspect of ancestor; IDA direct assay; IEA electronic annotation

Catalysis of the hydrolysis of various bonds, e.g. C-O, C-N, C-C, phosphoric anhydride bonds, etc.

Genes annotated directly (11):
- mhpC (2-hydroxy-6-ketonona-2,4-dienedioate hydrolase): enables, IDA PMID:15663941; IDA PMID:9315862; IEA; IBA
- def (peptide deformylase): enables, IDA PMID:7896716
- frsA (fermentation-respiration switch protein): enables, IDA PMID:15808744; IBA
- iaaA (isoaspartyl dipeptidase proenzyme): enables, IDA PMID:15265041; IEA
- nudG (5-hydroxy-CTP diphosphatase): enables, IDA PMID:11053429; IEA
- yjfP (carboxylesterase): enables, IDA PMID:15808744
- aes (acetylesterase): enables, IDA PMID:9576853; IEA
- rutD (putative aminoacrylate hydrolase RutD): enables, IBA; IEA
- envC (murein hydrolase activator EnvC): enables, IDA PMID:15165230
- menI (1,4-dihydroxy-2-naphthoyl-CoA hydrolase): enables, IDA PMID:15808744
- apaH (diadenosine tetraphosphatase): enables, IDA PMID:35294098; IEA

Genes annotated directly: enables, IEA (58):
abgA, abgB, adeD, allB, allC, argE, cdd, cof, cpdA, cpdB, dapE, fadM, gmm, guaD, helD, hsdR, hyuA, iadA, lpxH, mutM, mutT, nagA, nudB, nudC, nudE,
nudF, nudI, nudJ, nudK, pepD, pepT, pphA, pphB, puuD, pyrC, radD, recB, rep, ribD, rppH, sbcD, ssnA, tadA, umpG, ushA, uvrB, uvrD, yaeI, ybgC, ybhA,
ybiV, ybjI, ycjY, ygeY, yidA, yigL, ypfH, ysgA

Genes annotated directly: enables, IBA (4):
pgaB, ulaG, yadE, yhhN

Identifier: GO:0016787
Parent terms: is a catalytic activity
Child terms with annotated genes: peptidase activity (96); hydrolase activity, acting on ester bonds (220); hydrolase activity, acting on glycosyl bonds (57); hydrolase activity, acting on ether bonds (3); hydrolase activity, acting on carbon-nitrogen (but not peptide) bonds (86); hydrolase activity, acting on acid anhydrides (214); hydrolase activity, acting on carbon-carbon bonds (3); hydrolase activity, acting on phosphorus-nitrogen bonds (2); hydrolase activity, acting on carbon-phosphorus bonds (1); serine hydrolase activity (33)
